negative regulation of telomere maintenance via telomerase
Macaca mulatta, Gene Ontology annotations

Any process that stops, prevents, or reduces the frequency, rate or extent of the addition of telomeric repeats by telomerase.

Identifier: GO:0032211
Synonyms: down regulation of telomere maintenance via telomerase activity; down-regulation of telomere maintenance via telomerase activity; downregulation of telomere maintenance via telomerase activity
Parent terms: is a regulation of telomere maintenance via telomerase; is a negative regulation of telomere maintenance via telomere lengthening; is a negative regulation of DNA biosynthetic process
Regulates: negatively regulates telomere maintenance via telomerase
Aspect: biological process
Evidence codes: IBA biological aspect of ancestor; IEA electronic annotation

Genes annotated directly (2):
- CDK3 (cyclin dependent kinase 3): involved in, IBA; IEA
- ACD (ACD shelterin complex subunit and telomerase recruitment factor): involved in, IBA; IEA

Genes annotated directly: involved in, IEA (15):
CTC1, DCP2, EXOSC10, GNL3L, HNRNPA1, HNRNPU, NAT10, PIF1, POT1, SOX7, STN1, TERF1, TERF2, TINF2, TP53
